Gene list: PMC7272325-41436 2020 759 MOESM2 ESM.xlsx-Table S4-single AR alleles-Gene AR
Species: Homo sapiens
Database: Enrichr library Rummagene transcription factors
Study: PMC7272325
Set type: gene sets mined from supplementary tables of open-access papers
Resource: https://rummagene.com/

Genes (27):
MYO7A, CEP164, NR2E3, ADGRV1, RBP3, GRM6, TRPM2, CABP4, CEP290, USH1C, ABCA4, WDPCP, OTX2, CACNA2D4, CAPN5, MAK, TTC21B, PROM1, USH2A, BBS4, CDHR1, IFT140, PEX10, PDE6B, CDH23,
MTTP, COL9A1
